P00039 Metabotropic glutamate receptor group III pathway
Mus musculus, miEAA, miRWalk Pathways mature

microRNAs (25):
mmu-let-7b-5p, mmu-miR-124-3p, mmu-miR-136-5p, mmu-miR-149-5p, mmu-miR-15a-5p, mmu-miR-17-5p, mmu-miR-181a-5p, mmu-miR-190a-5p, mmu-miR-19b-3p, mmu-miR-223-3p, mmu-miR-24-3p, mmu-miR-26a-5p, mmu-miR-297a-5p, mmu-miR-301b-3p, mmu-miR-30e-5p, mmu-miR-324-3p, mmu-miR-340-5p, mmu-miR-34b-5p, mmu-miR-362-5p, mmu-miR-425-5p, mmu-miR-451a, mmu-miR-541-5p, mmu-miR-758-3p, mmu-miR-7b-5p, mmu-miR-9-5p
